microRNA set: negative regulation of kinase activity (GO:0033673)
Species: Homo sapiens
Database: miEAA, GO Annotations indirect mature

microRNAs (320):
hsa-miR-3605-5p hsa-miR-1267 hsa-miR-548ag hsa-miR-192-5p hsa-miR-3163 hsa-miR-8085 hsa-miR-548aq-3p hsa-miR-4436b-3p hsa-miR-4672 hsa-miR-2117 hsa-miR-1288-5p hsa-miR-196a-5p hsa-miR-3167 hsa-miR-6883-5p hsa-miR-320a-3p hsa-miR-1-3p hsa-miR-7162-3p hsa-miR-302f hsa-miR-517b-3p hsa-miR-6835-3p hsa-miR-203a-5p hsa-miR-4772-3p hsa-miR-3921 hsa-miR-6503-5p hsa-miR-34c-5p
hsa-miR-4287 hsa-miR-219b-5p hsa-miR-6825-5p hsa-miR-6086 hsa-miR-5094 hsa-miR-607 hsa-miR-6735-5p hsa-miR-938 hsa-miR-4265 hsa-miR-4753-3p hsa-miR-655-5p hsa-let-7b-3p hsa-miR-4504 hsa-miR-942-3p hsa-let-7b-5p hsa-miR-5581-3p hsa-miR-484 hsa-miR-551b-5p hsa-miR-374a-5p hsa-miR-198 hsa-miR-6759-5p hsa-miR-1915-5p hsa-miR-4296 hsa-miR-874-3p hsa-miR-6511a-5p
hsa-miR-520g-3p hsa-miR-548ai hsa-miR-5692a hsa-miR-3611 hsa-miR-24-3p hsa-miR-1260b hsa-miR-449a hsa-miR-548j-3p hsa-miR-1827 hsa-miR-3140-3p hsa-miR-200b-3p hsa-miR-449b-5p hsa-miR-302c-3p hsa-miR-7160-5p hsa-miR-539-5p hsa-miR-3662 hsa-miR-149-3p hsa-miR-7843-5p hsa-miR-548s hsa-miR-548bb-3p hsa-miR-642b-3p hsa-miR-152-3p hsa-miR-888-3p hsa-miR-548x-3p hsa-miR-3147
hsa-miR-8063 hsa-miR-4789-5p hsa-let-7f-1-3p hsa-miR-4526 hsa-miR-3678-3p hsa-miR-6770-5p hsa-miR-6731-5p hsa-miR-3133 hsa-miR-877-5p hsa-miR-146a-3p hsa-miR-448 hsa-miR-7159-3p hsa-miR-410-3p hsa-miR-1270 hsa-miR-542-3p hsa-miR-362-5p hsa-miR-377-5p hsa-miR-548h-3p hsa-miR-222-3p hsa-miR-3913-3p hsa-miR-329-5p hsa-miR-3613-3p hsa-miR-142-3p hsa-miR-615-3p hsa-miR-34a-5p
hsa-miR-548av-3p hsa-miR-6879-5p hsa-miR-6878-5p hsa-miR-4761-3p hsa-miR-199a-5p hsa-miR-6793-3p hsa-miR-4748 hsa-miR-19b-3p hsa-miR-323a-3p hsa-miR-4276 hsa-miR-3924 hsa-miR-4322 hsa-miR-4434 hsa-miR-194-5p hsa-miR-218-5p hsa-miR-30c-5p hsa-miR-3677-5p hsa-miR-4308 hsa-miR-2467-3p hsa-miR-1265 hsa-miR-1909-5p hsa-miR-548ah-3p hsa-miR-517a-3p hsa-miR-548v hsa-miR-4742-5p
hsa-miR-6791-5p hsa-miR-221-5p hsa-miR-3175 hsa-miR-3161 hsa-miR-4531 hsa-miR-876-5p hsa-let-7e-5p hsa-miR-548z hsa-miR-33b-3p hsa-miR-7-5p hsa-miR-200c-3p hsa-miR-15b-5p hsa-miR-4277 hsa-miR-101-3p hsa-miR-1233-5p hsa-miR-196b-5p hsa-miR-4648 hsa-miR-17-5p hsa-miR-338-3p hsa-miR-26a-5p hsa-miR-186-3p hsa-miR-5696 hsa-miR-5683 hsa-miR-155-5p hsa-miR-4728-3p
hsa-miR-4654 hsa-miR-6785-5p hsa-miR-186-5p hsa-miR-651-3p hsa-miR-3945 hsa-miR-4796-3p hsa-miR-4769-5p hsa-miR-301a-5p hsa-miR-429 hsa-miR-6719-3p hsa-miR-3912-5p hsa-miR-4743-3p hsa-miR-4463 hsa-miR-27b-3p hsa-miR-3148 hsa-let-7a-3p hsa-miR-3658 hsa-miR-1185-2-3p hsa-miR-25-3p hsa-miR-1185-5p hsa-miR-98-3p hsa-miR-5010-3p hsa-miR-4793-5p hsa-miR-548ac hsa-miR-1303
hsa-miR-520f-3p hsa-miR-33a-5p hsa-miR-599 hsa-miR-548d-3p hsa-miR-5088-3p hsa-miR-519e-3p hsa-miR-7151-5p hsa-miR-148a-3p hsa-miR-620 hsa-miR-187-5p hsa-miR-181a-5p hsa-miR-4292 hsa-miR-590-3p hsa-miR-193b-3p hsa-miR-148b-3p hsa-miR-19a-3p hsa-miR-5011-5p hsa-miR-3668 hsa-miR-122b-5p hsa-miR-221-3p hsa-miR-518a-5p hsa-miR-6839-5p hsa-miR-501-5p hsa-miR-577 hsa-miR-30c-1-3p
hsa-miR-939-5p hsa-miR-3157-3p hsa-miR-26b-5p hsa-miR-578 hsa-miR-5689 hsa-miR-4255 hsa-miR-500b-5p hsa-miR-3942-3p hsa-miR-1910-3p hsa-miR-548aj-3p hsa-miR-4700-5p hsa-miR-1290 hsa-miR-4632-5p hsa-miR-548g-3p hsa-miR-548ae-3p hsa-miR-182-5p hsa-miR-3150a-3p hsa-miR-6796-5p hsa-miR-30d-3p hsa-miR-378j hsa-miR-5100 hsa-miR-3926 hsa-miR-527 hsa-miR-6768-5p hsa-miR-4282
hsa-miR-30c-2-3p hsa-miR-2113 hsa-miR-548ba hsa-miR-222-5p hsa-miR-23b-3p hsa-miR-4700-3p hsa-miR-3679-5p hsa-miR-3154 hsa-miR-98-5p hsa-miR-4663 hsa-miR-548c-3p hsa-miR-8060 hsa-miR-4536-3p hsa-miR-455-5p hsa-miR-1245b-3p hsa-miR-5703 hsa-miR-4464 hsa-miR-4653-5p hsa-miR-4685-3p hsa-miR-4516 hsa-miR-3660 hsa-miR-5694 hsa-miR-2276-3p hsa-miR-1343-5p hsa-miR-4698
hsa-miR-548am-3p hsa-miR-4312 hsa-miR-144-3p hsa-miR-6809-3p hsa-miR-3616-3p hsa-miR-5191 hsa-miR-92b-3p hsa-miR-548m hsa-miR-8089 hsa-miR-515-3p hsa-miR-4729 hsa-miR-548at-5p hsa-miR-15a-5p hsa-miR-6730-3p hsa-miR-6886-3p hsa-miR-4728-5p hsa-let-7f-2-3p hsa-miR-135a-5p hsa-miR-4527 hsa-miR-335-5p hsa-miR-6741-5p hsa-miR-145-5p hsa-miR-520h hsa-miR-30e-3p hsa-miR-7852-3p
hsa-miR-4652-3p hsa-miR-584-3p hsa-miR-149-5p hsa-miR-16-1-3p hsa-miR-517c-3p hsa-miR-6763-5p hsa-miR-301b-5p hsa-miR-452-5p hsa-miR-153-3p hsa-miR-6778-5p hsa-miR-4667-5p hsa-miR-7850-5p hsa-miR-4676-3p hsa-miR-5701 hsa-let-7c-3p hsa-miR-5007-3p hsa-miR-375-3p hsa-miR-148a-5p hsa-miR-374b-5p hsa-miR-367-5p hsa-miR-561-3p hsa-miR-6734-3p hsa-miR-6732-3p hsa-miR-489-3p hsa-miR-493-3p
hsa-miR-2355-5p hsa-miR-6505-3p hsa-miR-383-5p hsa-miR-190a-3p hsa-miR-30a-3p hsa-miR-8077 hsa-miR-320e hsa-miR-642a-3p hsa-miR-335-3p hsa-miR-892c-3p hsa-miR-548q hsa-miR-4299 hsa-miR-34a-3p hsa-miR-6788-5p hsa-miR-1185-1-3p hsa-miR-597-3p hsa-miR-6866-5p hsa-miR-190a-5p hsa-miR-570-5p hsa-miR-4501
